Slx1-Slx4 complex
Aspergillus nidulans FGSC A4, Gene Ontology annotations

A heterodimeric protein complex that possesses an endonuclease activity that specifically cleaves certain types of branched DNA structures; because such structures often form during the replication ribosomal DNA (rDNA) repeats, the complex plays a role in the maintenance of rDNA. The subunits are known as Slx1 and Slx 4 in budding and fission yeasts, and are conserved in eukaryotes.

Identifier: GO:0033557
Parent terms: is a nuclear protein-containing complex; part of nuclear chromosome
Aspect: cellular component
Evidence codes: IBA biological aspect of ancestor; IEA electronic annotation

Genes annotated directly (2):
- slx1: part of, IBA; IEA
- slx4 (protein slx4): part of, IEA
